Gene set: Subaortic stenosis short stature syndrome
Species: Homo sapiens
Database: Enrichr library Rare Diseases GeneRIF ARCHS4 Predictions
Set type: genes associated with a disease
Resource: https://www.ncbi.nlm.nih.gov/gene/about-generif

Genes (200):
ACSL1, ACTR2, ACTR3, ADAM9, ADAR, AFF4, AHCTF1, AMPD3, ANKRD52, ANO6, AP2B1, APH1A, ARHGEF11, ARHGEF2, ATP11B, ATP13A3, ATXN1L, ATXN7L3, B4GALT5, BACH1, BCL3, BLTP2, CANX, CCAR2, CCDC47,
CD274, CDC50A, CHMP4B, CHST11, CLTC, CMTR1, CNOT1, CSDE1, DDX42, DENND5A, DHX38, DIAPH1, EHD1, EIF3A, EIF3B, EIF4B, EIF4G1, EIF4G2, ELF4, ELL, ETF1, FAM120A, FAM168B, FLII, FOSL2,
FUBP3, G3BP2, GATAD2A, GNA13, GNB1, GPR107, HDGF, HIRA, HK1, HNRNPK, HNRNPL, HNRNPU, HNRNPUL1, HUWE1, ICAM1, IER3, IGF2R, IL1RN, INSIG1, IPO7, ISY1-RAB43, KCTD20, KDM2A, KDM3B, KDM5C,
KHSRP, KIF5B, KPNB1, LAMP1, LILRB2, LMNB1, LRRC59, LYN, MAFG, MAPKAPK2, MCL1, MED13L, MFN2, MMP19, MSN, MTA2, MTPN, MYH9, MYO9B, N4BP1, NACC1, NAMPT, NCF2, NFKB1, NFKB2,
NOP9, NOTCH2, NRAS, NUFIP2, NUP153, NUP205, OGFRL1, OSBPL8, OSGIN2, OXSR1, PACSIN2, PAK2, PANK3, PATL1, PBX2, PFKFB3, PI4K2B, PICALM, PIK3R5, PILRA, PIM3, PIP5K1A, PKM, PLAUR, PPIF,
PPP1R18, PPP3R1, PPTC7, PSAP, PTBP3, PTGS2, PTP4A2, PURB, RAB35, RAD23B, RAPGEF1, RCOR1, RNF145, RNF169, RNF19B, SBNO2, SEC61A1, SFPQ, SLC6A6, SLK, SMCR8, SMG5, SOD2, SP1, SRC,
SRXN1, STK40, STRN, STX11, SUPT6H, SZRD1, TASOR2, TATDN2, TLN1, TLR2, TLR4, TM9SF3, TMEM127, TNFAIP2, TNFRSF1B, TNIP1, TNPO1, TP53BP2, TPD52L2, TPM4, TRAF1, TRAPPC10, TRIM25, TRIP10, TRIP12,
UBE2E1, UBE2Z, UBE3C, UBN1, UBP1, UBQLN1, UBR4, UHMK1, UPF1, USP12, USP19, USP24, USP32, VASP, VCP, WDR1, WDR26, WDR82, XPOT, YBX1, ZC3H12A, ZDHHC20, ZDHHC5, ZFP91, ZNF592
